HEPARAN SULFATE
Homo sapiens, DGIdb

Targets (12):
- TGFB1 (transforming growth factor beta 1): NCI
- NTF3 (neurotrophin 3): NCI
- LAMB1 (laminin subunit beta 1): NCI
- ABCC6 (ATP binding cassette subfamily C member 6): NCI
- CTSK (cathepsin K): NCI
- SDC2 (syndecan 2): NCI
- MMP2 (matrix metallopeptidase 2): NCI
- TGM2 (transglutaminase 2): NCI
- HPSE (heparanase): NCI
- FGF3 (fibroblast growth factor 3): NCI
- COL18A1 (collagen type XVIII alpha 1 chain): NCI
- PTPRC (protein tyrosine phosphatase receptor type C): NCI
